Organism: Mus musculus
Source: miEAA, GO Annotations indirect mature

microRNAs (14):
- mmu-miR-339-5p
- mmu-miR-1192
- mmu-miR-665-3p
- mmu-miR-494-3p
- mmu-miR-1195
- mmu-miR-669e-5p
- mmu-miR-495-3p
- mmu-miR-804
- mmu-miR-3089-5p
- mmu-miR-10a-5p
- mmu-miR-706
- mmu-miR-10b-5p
- mmu-miR-3082-5p
- mmu-miR-431-5p

microRNA set: protein import into peroxisome matrix, translocation (GO:0016561)
